Organism: Rattus norvegicus
Source: Rat Genome Database, Mammalian Phenotype annotations

Genes whose perturbation gives this phenotype (2):
- Nkx3-1 (NK3 homeobox 1): PMID:33368416
- Wwox (WW domain-containing oxidoreductase): PMID:18676360

Phenotype: decreased prostate gland weight
reduction in the average weight of the gland in males that secretes part of the seminiferous fluid
Identifier: MP:0004962
Synonyms: reduced prostate weight
Parent terms: is a small prostate gland; is a abnormal prostate gland weight
